Transcription factor: RAX2 (retina and anterior neural fold homeobox 2)
Species: Homo sapiens
Database: ChEA3 tissue library, endocrine glands
Content: genes co-expressed with the factor in samples of this tissue

Co-expressed genes (300):
RPS7P14, GOLGA2P9, EIF4A2P4, EEF1A1P36, RP11-685B14.1, RPL26P19, RPL5P1, RP13-444K19.1, RP11-20O24.1, CTD-2620I22.2, AC005176.2, RPL13AP5, ST13P19, SH2D7, RP11-597A11.3, AC018865.5, RP11-30B1.1, OR4A46P, AC073869.2, RP1-172I22.1, RP11-447H19.3, MED15P7, RP11-569G9.7, ARRDC5, GS1-388B5.1,
MED15P1, RP11-404G16.2, TUBB8P8, GAPDHP75, RP11-210H10__A.1, BPIFA1, MTND2P21, RPL29P3, TOR2A, CTB-47B8.1, CTC-428G20.1, RPL23AP81, RP4-778K6.1, RP11-330L19.1, COX6B1P4, COX7A2P1, POTEJ, GOLGA8G, AKR1B1P1, ST13P13, AC083873.4, RP11-229P13.27, HMGN1P38, NANOGNB, AC004987.9,
RPL34P18, PRDM6, RP11-12A2.1, RP11-863K10.4, ACOT1, RP1-181J22.1, EEF1B2P1, RP3-423B22.5, NUTM2G, RP11-420K14.6, GOLGA8S, PRAMEF19, FATE1, NCOR1P1, PIERCE2, LSMEM2, BLACE, RP11-144C15.2, RP11-204C16.4, RP11-76E16.2, RP11-831H9.11, CTD-2643K12.1, RP11-16F15.2, ACTG1P12, RPSAP14,
RP11-494K3.2, COX20P1, RPL7P19, EPS15P1, AC009961.2, RP11-439L8.2, SNX5P1, SIRT3, RP11-114G11.3, EVPLL, FTLP14, AIFM3, C11orf65, CHCHD2P5, EEF1A1P15, TUBBP9, RPS2P7, PRDX1P1, MTND2P29, RP11-296A18.5, BCRP2, RP1-274L7.4, RP11-136I13.1, RP11-507E23.1, GALT,
AL161905.1, RP11-146N23.1, C9orf152, RPL7AP66, FTLP1, CCL15-CCL14, OR11K1P, RP11-79P5.10, PLK5, HSPA8P5, RPS4XP8, RPS7P1, RGS13, RP11-467L13.5, PEX39, RPS4XP7, NPM1P37, RPL13AP2, CRADD, TXNDC17, LA16C-60G3.7, AL135787.1, MUC4, RPUSD3, RPS4XP5,
MRPS7, SAXO5, RPL21P32, ISY1, RPL26P30, RP11-119H12.1, EEF1B2P6, KLRC4-KLRK1, OSGIN1, PTMAP4, TMEM140, RPSAP9, OLFML1, PIGU, HMGB1P4, SLC33A2, RP11-728K20.1, RP11-435F17.1, RP11-266L9.6, RPS2P32, PSMG3, PRELID1P1, IPPK, HOXA6, RP11-371E8.4,
XXBAC-BPG246D15.9, TIMM8BP2, CTNND2, SUPT3H, SPATA24, RP11-122G18.7, MTATP8P2, GOLGA8F, CIB2, CDADC1, METTL17, POU6F2, RPL37P6, LRRC37A7P, OSCP1, NNAT, CTA-963H5.5, SNTG1, SCGB3A2, ABITRAM, FYRD1, BRI3BPP1, RNF126, ST13P5, RPL23AP48,
MSRB2, RP11-235E17.2, MOG, RP11-474G23.1, RPL13AP6, METTL5, RITA1, CRYL1, MORN2, PARP16, NAA35, PIH1D1, DHPS, RAMACL, ITGAE, UXT, CDC26, ATF4P4, RP11-162P23.2, MPHOSPH6, C3orf86P, LAMTOR4, GTF3C5, FARS2, HMOX2,
ABC7-42391500H16.4, METTL25, ENDOG, KCTD14, BRINP2, TIMM13, KB-1683C8.1, MAD1L1, MMAB, SMUG1, YWHAZP2, GABRA1, RBKS, BTF3L4P2, CTD-3138B18.4, YEATS4, OVCA2, RP11-253E3.1, IFRD2, RPS3AP26, STN1, FTLP6, SHISA4, SDS, POTEH,
GOLGA6L4, RP13-130D24.1, C10orf143, RPL7AP4, DNAJB5, UBE2SP2, XXYAC-YRM2136_A.2, SWSAP1, SV2B, C17orf67, NACAD, ENAM, STX16-NPEPL1, RP11-627K11.1, FTLP2, CD300LG, SNU13, TXNDC9, DENND10, GNB1L, PANK4, RTL8B, TTC23L, MTERF2, RNF7P1,
NLRP8, PRR34, ACYP2, LDHAP4, DYNLT1, RPL15P3, OPRM1, DMRT1, RPS2P28, ZNF226, GAPDHP44, SMIM19, ATP6V0D2, HIGD2A, RP11-624L12.1, NDUFS6, PCDHB9, RP11-480I12.9, RPL7P32, RPSAP5, PCED1B, GSTO1, ARHGAP26, NUTM2D, POTEE,
AC000089.3, CFAP57, SCGB2B2, ATP13A5, TNR, OR7E94P, SLC2A5, COQ10A, RPL21P122, PIPSL, IL12RB1, PSTK, FSTL4, MPV17, RPL4P5, ZNF836, GMDS, FRG1CP, RP4-614O4.11, MEA1, SPATA33, C5, TMEM79, CYB5D2, RP11-820K3.3
